Organism: Arabidopsis thaliana
Source: Plant Cistrome DAP-seq (O'Malley et al. 2016)
Assay: DAP-seq on PCR-amplified, unmethylated leaf genomic DNA
Peaks: 990
Target rule: peak summit from 1,000 bp upstream to 200 bp downstream of the gene start

Genes with a peak near their start (406):
2-Cys Prx B, AAE14, ABCB29, ABO5, AGO2, AGP23, ALKBH2, ALN, AMT1;3, AOX1A, AT-HF, AT-IE, AT1G01760, AT1G02370, AT1G02965, AT1G03150, AT1G03280, AT1G04445, AT1G04930, AT1G04945, AT1G09730, AT1G11540, AT1G11630, AT1G11640, AT1G11930,
AT1G12030, AT1G13380, AT1G13610, AT1G14780, AT1G15230, AT1G15240, AT1G15810, AT1G15900, AT1G16290, AT1G18270, AT1G18680, AT1G20100, AT1G20110, AT1G20290, AT1G20300, AT1G21327, AT1G23390, AT1G24310, AT1G24350, AT1G26100, AT1G27060, AT1G31870, AT1G32172, AT1G33250, AT1G33415,
AT1G34315, AT1G44224, AT1G47271, AT1G47497, AT1G48200, AT1G48210, AT1G48750, AT1G51370, AT1G51570, AT1G51580, AT1G52750, AT1G53780, AT1G53785, AT1G56060, AT1G61770, AT1G65070, AT1G65080, AT1G65230, AT1G65240, AT1G66820, AT1G71180, AT1G71370, AT1G71850, AT1G72530, AT1G73050,
AT1G73110, AT1G74929, AT1G75000, AT1G75335, AT1G77550, AT1G77570, AT1G79915, AT2G01010, AT2G01020, AT2G01021, AT2G01023, AT2G02061, AT2G08986, AT2G11005, AT2G13440, AT2G15580, AT2G16586, AT2G18200, AT2G20100, AT2G20360, AT2G21690, AT2G21700, AT2G23348, AT2G23390, AT2G23672,
AT2G24060, AT2G25760, AT2G25800, AT2G28460, AT2G28600, AT2G31018, AT2G31920, AT2G32415, AT2G32600, AT2G33550, AT2G34970, AT2G35580, AT2G35920, AT2G37000, AT2G40765, AT2G41225, AT2G41760, AT2G44255, AT2G46900, AT2G47960, AT2G48080, AT3G01060, AT3G01520, AT3G01620, AT3G01630,
AT3G01705, AT3G01720, AT3G02080, AT3G02740, AT3G02930, AT3G05250, AT3G05570, AT3G05937, AT3G06142, AT3G07910, AT3G08630, AT3G08640, AT3G09410, AT3G09430, AT3G10526, AT3G10680, AT3G11591, AT3G13740, AT3G14740, AT3G17152, AT3G18230, AT3G19630, AT3G21215, AT3G21755, AT3G22980,
AT3G23940, AT3G24040, AT3G25580, AT3G26700, AT3G27330, AT3G27340, AT3G27420, AT3G28330, AT3G29300, AT3G41979, AT3G44400, AT3G45880, AT3G48490, AT3G48620, AT3G48800, AT3G48810, AT3G50790, AT3G50895, AT3G52765, AT3G52860, AT3G55680, AT3G55690, AT3G55780, AT3G56120, AT3G57700,
AT3G58020, AT3G58440, AT3G58450, AT3G58600, AT3G58610, AT3G60200, AT3G60410, AT3G61010, AT3G63400, AT3G63460, AT4G02370, AT4G02725, AT4G02820, AT4G03950, AT4G04925, AT4G07950, AT4G08580, AT4G12240, AT4G13010, AT4G13720, AT4G16215, AT4G16748, AT4G17540, AT4G19150, AT4G20760,
AT4G25410, AT4G28020, AT4G28564, AT4G32250, AT4G34265, AT4G37380, AT4G39590, AT5G02960, AT5G03660, AT5G04970, AT5G06280, AT5G07650, AT5G09560, AT5G09655, AT5G10340, AT5G11230, AT5G14680, AT5G14720, AT5G16285, AT5G16286, AT5G16860, AT5G17070, AT5G17630, AT5G18180, AT5G19050,
AT5G19300, AT5G19370, AT5G19900, AT5G21060, AT5G22870, AT5G23250, AT5G24000, AT5G25800, AT5G26330, AT5G27980, AT5G27990, AT5G41940, AT5G43420, AT5G43960, AT5G45700, AT5G50860, AT5G51440, AT5G55060, AT5G55210, AT5G55220, AT5G55580, AT5G55610, AT5G56670, AT5G59970, AT5G60460,
AT5G62650, AT5G64090, AT5G64320, AT5G65615, AT5G67010, AT5G67020, AT5G67170, ATERDJ3A, ATPUP13, ATRER1C1, ATZW10, AUG7, B73, bHLH39, CAT5, CCS, CINV1, CIPK18, CKX7, CSLB01, CYCD5;1, DI21, E2F3, EDA9, EIF2,
ELF9, EMB2219, EMB3143, ENO1, ENODL16, ENODL17, ENODL7, EPS1, ERF9, EXO84B, EYE, FADA, FDM1, FHIT, FHY1, FIP1, FOLT1, FRI, GA3OX4, GAF1, GAMMA-TIP, GAPCP-2, GEM, GlcNAc1pUT1, GLDH,
GLT1, GPP1, GPT, GSL1, GSTF10, HA5, HIT3, HMA5, HRD, IMS1, KCS11, LACS6, LBD11, LCR4, LFR, LPA3, LRX3, LSF1, LUL4, MAK10, MAML-4, MED22B, MEF19, MGT4, MKK5,
MRPL11, MS5, MYC3, NAC015, NAC070, NAGS2, NCED3, NDL1, NF-YC7, NIC2, NRT1.1, NST-K1, NTRA, NTT, OFP12, OTC, OTP43, PAM68, PAP22, PCFS4, PCN, PDE312, PDIL5-1, PEX13, PHB3,
PHB4, Phox4, PIN1, PP2-A1, PPa6, PRA1.B1, PRA1.E, PRF1, PRF5, PSAD-2, PSAH-1, PTP1, PYL13, PYRB, RAB1C, RAP2.9, RBL1, RHA3A, RIC7, RPSAb, RSW10, SAR1, SAUR21, SCC3, SDH2-1,
SDN2, SHW1, SIGF, sks5, SNRK2.1, SOS5, SPPL4, SPPL5, SYNC1, TERT, Tic20-I, TIM9, TMN7, TOC159, TOM22-V, TRM25, TRN1, TRXF1, TT5, UBP7, UCP3, UDG4, UGE2, VAT1, WEE1,
WRKY58, XID, XPO1A, XTH12, XXT3, XXT4

Regulon: ERF5 binding targets
Family: AP2EREBP
Product: ethylene responsive element binding factor 5
GEO sample: GSM1925104
